Anteromedial visual area
Mus musculus (genes given as human orthologs), Harmonizome dataset Allen Brain Atlas Adult Mouse Brain Tissue Gene Expression Profiles

Set type: tissue
Association: gene-tissue associations by differential expression of gene across tissues
Measurement: gene expression by in situ hybridization

High expression (678):
TG, C2orf80, MERTK, SNCB, CFAP251, TIPARP, JPT2, SLC39A8, VPS13A, FGF5, GADD45B, CLOCK, ARHGAP32, BMPR1B, PACSIN1, ZDHHC16, IL17A, PIGH, DACH2, CDH19, PPAT, TRA2A, TRDMT1, PIM3, CYB5R2,
MYBL1, LIPG, DHH, DNAH10, ADNP2, TTC21B, STEEP1, HMGCR, SUMO2, LYSET, R3HDM2, TRIM54, PTGES3L, DMTN, DUSP6, KIF2C, RAB3D, AKAP7, TGM4, BCL2L14, TTC13, PROCR, IRS2, ACOT9, SCEL,
ZNF281, NLRP2, DYNC2I1, OSBPL10, CD2BP2, FPGT, FGF6, ANTXR2, NOP2, MTERF2, EGR2, TRIB1, ARL13B, DCTN6, TGFBR1, EID2, RAB11FIP4, DSCC1, SEC11A, ADRB1, ATP12A, NR4A1, CAMK2A, KCNH3, SH2B2,
TRAPPC6A, MEF2D, CD34, SACK1F, GATD1, FRMD6, EGR1, PDXP, CGGBP1, MATR3, SNX14, PPME1, ELP6, NEMP1, UBTD2, SMTNL1, ARL16, GLT8D2, ASF1A, LDHA, DIAPH3, TICAM2, ATP1B1, BPIFB2, FMR1,
ZNF22, S1PR4, RFLNB, SPPL3, RAB17, SMPDL3B, MADD, SKA1, RDM1, CCNT1, LTB, BMERB1, HSD17B1, SULT2B1, CLEC18B, MYLK3, CHAC2, LTK, UBE2I, AGXT, CCN1, ETV2, BCL7A, KCNE3, MTPN,
FAM228A, ZNF771, TRPA1, CCDC90B, EGR3, H1-6, OBP2B, CAMP, TIMMDC1, SYN1, ARHGAP1, GLMN, ZSCAN5B, LOC102723903, BIRC7, LOC100129924, C17orf67, SLC14A2, SYT8, PSMC3IP, SOX18, VSIG4, RGMB, SRD5A2, ARFGEF3,
OPN1SW, FLAD1, POFUT3, CDKN1A, ADGRL1, STK40, FHIP1B, IFT70B, DNAJB5, PURB, ARNT2, CNKSR1, DCLRE1A, ITPRID1, TSGA10IP, GPI, SENP1, SIL1, WDR83, HYAL4, PPM1H, ZSWIM4, VGLL3, TRIM47, DHPS,
TTLL11, SATB2, SPRYD7, CUX2, DUSP14, SERBP1, FBXL14, PLEKHA4, SFXN3, IL17RA, MRGPRX1, AOAH, POLR2G, SLC27A5, CDKL5, SHANK2, ENGASE, FGA, SMYD5, FOSB, INSM2, LGALSL, EXOSC10, GAPDH, DMRT2,
CREBBP, SPATA2, KRT79, KLHL31, MRPL53, GNA12, KLRG2, BAZ1A, AP4E1, NOC4L, PTGS2, UQCC4, CKMT2, TNRC18, BBLN, SUSD5, PFKP, IL23A, MSRB1, SERTAD1, LSM6, REG1B, PPP3R1, SAFB, DTL,
CCK, RPE65, CAMK1G, STARD8, JCAD, GMEB2, MED22, DENND6A, SPRED1, BEST1, NLN, DUSP3, MED14, ZGPAT, NMD3, GIPC2, HHIPL1, ARL4D, PLPP2, SACK1A, CCKBR, IBSP, INTS15, C6orf120, IQCF5,
FKBP1A, GRAP, ZIC4, NUP160, RGS9BP, HOXC12, GPA33, SLX4, DOC2A, RGS4, ZNF569, LMTK2, EGLN1, CCDC12, ARV1, ZNF334, TLX3, TBC1D30, OR2AG1, LINGO1, FZD9, IL18, SPRED2, ZC3H18, KLF15,
HKDC1, WDR54, KCNB1, C2CD3, CACNG3, LAMC2, FANCD2OS, NR0B1, PRR3, NPTX2, SEPTIN1, POP7, MTG2, C2CD4A, CCDC159, HACD2, PIN4, KCNK6, IGFBP4, POLR2E, DEPDC1, H3C15, PDZRN3, SPATS2L, PKNOX2,
ZNF426, KBTBD4, COX20, CHRM3, STXBP5L, RXRG, CNPPD1, NUDT5, NKAPL, JSRP1, TMEM82, POPDC2, APBA2, ELOVL2, PCDHB4, PKN1, SYCP1, POLR2H, OTUD6B, NHERF4, CLN6, FGFBP3, IFNB1, METTL25B, TNFRSF18,
UPK2, FOS, RBM48, EDN2, ERCC6L2, RILPL2, ZBTB45, NHEJ1, ARFRP1, NDUFAF3, DCLK1, CLEC4M, RHOC, ANKRD12, SLC46A1, GRK6, FADD, ASAP1, DCBLD2, HEATR3, DNAJC28, DCLRE1B, LARGE1, POMGNT1, DOHH,
PAPOLG, ZNF597, PTPN23, CDIPT, C3orf70, LARP6, IGFBP6, BTBD10, BCOR, DMXL2, PTPN20, KLHL41, PLEKHG5, POLR2J, MAPK4, PGAP6, IGFBP1, DTX4, PIERCE1, SUSD4, NIPA2, MAP9, CNOT3, ABHD6, EMILIN1,
ABHD14A, IGSF9B, TDP1, NET1, PER1, MLIP, ANK3, CYB561A3, POP1, ARL6IP5, ATPAF2, NR4A3, RB1, DUOX1, NEU3, ARC, RAB6B, MAN1A2, SPATA25, RNF214, CASP16P, JADE3, COQ10B, GBP4, WDR82,
TUSC1, BROX, KRT77, ETV5, HAUS3, ITK, NRN1, FST, LGALS4, ZFAND3, IFNA4, RTBDN, VGLL4, ZBTB16, MMGT1, BRINP1, UBL4A, SH3GL2, AP4S1, MLPH, TNPO2, TNKS2, OR2C1, NMI, ESM1,
OSER1, PIK3R2, DCTN5, SCHIP1, PPP1R37, NUDT17, RTN4RL2, RNF169, TUBA1B, PAK6, CENPB, PTPN5, TTBK1, PREX1, ZDHHC8, NEIL3, HOGA1, FXYD4, NECAP2, SGSM1, NCKAP1L, IFRD1, VPS37D, CALHM2, SYPL2,
STX1B, MBOAT2, TTYH3, PGBDF, ANKRD34A, PTPMT1, IER5, MCM9, MARCHF9, LDB2, PRAG1, BTBD8, RHBDL2, PPFIA3, SRARP, UPB1, NME6, CSTA, TPGS1, CDKN2AIP, HCFC2, VTI1A, VOPP1, CHRM1, OR10W1,
TOGARAM1, SELENOK, ST6GALNAC2, GPR33, KPNA3, OR10J5, TMEM263, ZYG11A, IRF2, NEUROG1, GNL3, TPR, ABRAXAS1, INTS13, BDNF, POLDIP2, DACT2, ZKSCAN3, SMPD1, EPOP, SF3B3, SLC10A1, RNF126, RPL19, TRAPPC3,
OPCML, CLDN23, SLC39A10, TAS2R40, PSD3, MAPK11, B9D2, NGRN, AMDHD1, BHLHE40, RAPH1, RAB23, BCLAF1, SYT16, CSRNP3, CBR3, SAP30BP, ADPGK, FAM131A, HYKK, KRT80, FBXO41, WDR45B, PIGN, PDGFB,
NCOA5, PAK5, PPM1L, UQCRQ, KLC1, INPP5D, PIK3R6, CCDC59, UNC45A, PCSK5, EIF4EBP1, ST3GAL5, AGAP2, PIK3CG, PAH, MCL1, GIPC1, HNRNPAB, PCMTD2, DENND5B, IGFN1, LRG1, UBE2L6, HSPA2, ANGEL1,
TET3, LARP4B, KBTBD12, DNAL1, NOL4, RTF1, TNFRSF19, SYT1, CILK1, MRPS17, MRAS, PGK2, TREML2, PLXNA2, CTC1, FAM78A, NFIX, CLMB, MTERF1, TAS2R13, ADAMTS13, BARX1, MNMIP1, NECTIN3, DTWD1,
TMEM217, LIN7B, SOX17, ZFP37, USP44, CDC27, FGF8, TUFT1, GIT1, ZNF175, RGS13, PRKCB, TMEM132D, TRUB2, TANC2, ZSCAN30, HES5, C11orf65, SLC25A46, CAPZB, ZNF416, MYL2, MAGI3, TNNC1, PLEC,
MTA1, SMIM7, POLRMT, MS4A2, NAIF1, GPR34, DIO2, FUT9, ARPP21, UNC119B, CNKSR2, BMX, CD300LD, CFAP90, LYG2, TBXA2R, MTO1, TTYH1, MAK16, KDM7A, PPP3CC, TADA1, MPL, CASP8, MYL4,
CTU1, CMIP, SF3B1, OR14J1, CDK2AP2, PPP1R3F, ROBO3, ZNF143, FAM13C, LIN28A, TPH1, KIAA0825, OR10S1, SPAG5, CDC42SE1, MS4A7, URB1, CDH12, SCRN3, KATNAL1, IREB2, SLC26A4, SMARCA4, DCC, CDCA3,
RASSF3, C11orf68, OR1B1, SMYD1, ANKS6, RLN3, SH3BP2, KLHL30, PDS5A, HOXA6, IKZF2, RAB6A, CIT, FAM20A, EXD2, THAP7, PGAM5, PPRC1, SLC17A5, CYFIP2, SPAM1, ZNF471, TCF20, PITPNM2, TBR1,
TTC9, GSC2, PRICKLE1

Low expression (839):
SEC31B, SEMA3D, OR4C3, TWSG1, C1orf53, ACAA2, CLVS2, ANKRD22, LEF1, TNK1, RNF151, CNDP1, UGT2B17, GMDS, KCNE4, NUP210L, SLC6A13, SOX13, ALS2, CCL28, OLFML1, ELMO3, CFAP141, PKD2L2, EDEM1,
CALR3, CNN1, TMPO, TRAF3IP2, OR1N2, SLC16A9, SLFNL1, KCTD21, PLAAT5, PELI2, TCAIM, CATSPER3, SLC26A2, ADAMTS12, FBLIM1, BLTP2, IRF1, OR11H6, CLHC1, NMB, CTNNA3, ARHGEF16, ANKRD65, GPR37, LYZL1,
ATG4A, MMP9, AAAS, RGS3, OR4M1, PDIK1L, ODAPH, RFK, SYPL1, PFN4, IL36R, MRPS28, EFEMP1, IFRD2, CHID1, KRT17, CD69, PTH, MMUT, LGALS8, PPCS, RHBDF2, CTXN2, TMEM186, NRAP,
TMPRSS12, SGPP1, DNAJC1, TMEM38B, SVOPL, FGD6, SLC6A12, PARVA, PLEKHN1, KATNA1, COL5A2, RTP2, DLK1, BBOX1, SLC26A11, CD74, RASGRP3, CAPZA3, PPP1R13B, WFDC8, TAS1R2, FAM227B, KCNK7, NLRP9, RNF223,
UGT2B28, TOP3B, SPATS1, OGG1, RFXANK, IDH2, DCBLD1, EIF4G2, NRROS, POU2F1, PLK3, DGKA, COLEC12, PIGV, ABCC6, XKR8, BICC1, TLR8, KDELR2, MGARP, TRAM2, ABHD3, MCTP1, RCSD1, LAMB2,
AUNIP, AMPD3, H1-8, RLIG1, PCGF1, RRAD, D2HGDH, AURKAIP1, DENND5A, VPS50, C2CD2, SLC25A18, VPS35L, MVK, ARL2, FAHD1, ITGA10, MS4A13, ZC2HC1C, ARHGEF10, SMOC1, TRIM42, LRRC46, C1orf74, BNIPL,
EHD2, FAM174C, ACSS3, ZNF474, CLDN9, MIP, OR51B6, SLC16A10, KCNJ13, GALNT1, KLF11, CHEK1, RPL17, AMBN, SLC22A6, DBI, QNG1, CAPZA1, WDR27, TGFB3, CDH5, RIOK1, NELL1, DUS4L, GLB1L3,
PLEKHG2, NOC3L, TBC1D4, ALDOC, MDC1, CDRT4, P2RY10, SLC16A4, CCDC34, ZNF383, NDUFAF1, PRELID3B, DTNA, LIN9, PTGR2, C19orf81, ADAM28, SERPIND1, GBP2, HMGA1, ZUP1, VIT, CAV1, EBF3, ACADSB,
TBCD, NGDN, IL13RA2, KLF1, ALKBH8, CRYGS, ADAMTS5, REG4, CA14, IFIT1, RAB29, PTS, COL11A1, CD5L, CFAP300, ME2, MCUR1, NCS1, CD79A, PAX9, P2RY6, SF3A1, PGM3, PPIH, KRTCAP2,
RUFY4, CD48, PLPP5, MMP11, ENKD1, FBXL21P, ABCD4, TYW5, RIMKLA, TTLL6, P2RY1, ZSWIM2, RIDA, ZNF648, ENTPD2, STYXL2, CFAP418, DTYMK, MTHFD2L, LOC730159, MBTD1, SNX20, UPK1B, GAL, CCDC116,
APEX2, ZNF687, PAG1, RASSF2, HOMER3, TSPAN4, CEP295NL, RPL18A, SPEM2, DPP6, CD44, LRRC63, RFTN1, TMEM205, GORASP1, PPM1N, LSP1, SPACA4, GJB1, PAK2, ASB15, AK3, GFAP, PLIN1, PCIF1,
NLRC5, MYO15A, SLC25A24, PNPLA2, AKR1B10, PRKDC, AKT1, MRPS22, CAB39L, DBT, GHDC, SLC30A7, GFRA1, KANK4, ZKSCAN8, MPPE1, DCK, ITGA2B, METTL18, GTF3C1, CNKSR3, ZNF618, HOPX, TNNI1, ETAA1,
KCTD9, SOX5, DDAH2, CEACAM20, CDK5RAP1, PIGP, TMCO4, PARD3, C4orf51, C1orf115, TMEM53, SREBF1, ANXA2, CYP2J2, TMEM63A, IL6R, AMY2B, MTRF1L, PCBP3, SLC9B1, RPN2, TLR7, CDK18, CMC2, TGFBR2,
NATD1, BHMT2, VTN, USP54, JMJD8, CCM2, ADCY10, HCN3, ENTPD5, VSTM4, REX1BD, MYOF, TP53BP2, QPRT, NUF2, PGM1, DHRS7, AGPAT2, SEC24D, CKB, C11orf97, ADAM30, NACA, FRMD4A, CEP192,
TAS2R38, SAMHD1, SRBD1, ITPK1, SLC39A12, APOM, PPCDC, MYLK, NHS, AWAT1, MMACHC, PCMTD1, C9orf85, SELENOP, LRSAM1, OSM, PDXK, RHOF, FLII, DNAJC9, VEGFD, LILRB4, ICAM1, FRMD4B, BAMBI,
MAOB, LY6G5C, FAM216B, GPN3, SLC18A3, SCARB1, TCF7L2, RYR3, ECSIT, CSHL1, SHH, BAZ2B, BBS2, RPS12, KDM5D, HSPA4L, AKR1D1, DAAM1, LRRC34, ZFYVE21, KDM2B, EID3, NDUFS3, SARNP, ZBTB49,
NUBPL, DAAM2, CCT2, GLO1, GNL3L, ARL8A, SLC67A2, DRD5, TRMT11, PLGRKT, CCL4, RAP1GAP, OGFOD2, TPPP3, STAB1, FLNA, PNPLA6, WDSUB1, DNAJA4, ZNF473, SLC4A4, LARP7, KAT2B, RSBN1L, GLUD1,
ALKBH5, FOXA1, ZNG1A, ERCC6L, CLPX, LRRC69, KEL, QKI, CREBRF, DNALI1, ADCY5, GLMP, SLC33A1, HEATR5B, CR2, RPL4, SLC22A15, GLIS1, PI4K2B, TMLHE, CST7, GFI1B, NAGLU, PADI1, PIGF,
DOCK5, MS4A3, CD302, TBXAS1, RNF135, KIF26B, ZNF423, IFT74, LSS, AGPAT3, MYO3B, FBXL13, LYZL6, APPL2, CASKIN2, SEC16A, PBLD, TNN, ME1, ATRAID, SSR1, AMDHD2, ZNF780A, GJB5, CNN3,
KHK, FBXO43, HOOK3, TEK, SMIM8, RGSL1, PBX3, CATSPERB, LOC100507656, CCP110, DHX35, MEPCE, ABCG2, KIF13B, COPS7A, LILRB3, TMOD3, AQP4, PDGFRB, RETSAT, TMEM101, ART5, AKAP8, BCL3, ZDHHC3,
SLC41A3, PHOX2A, AHNAK, CAST, NUDT21, SLC6A11, HAUS8, CDH3, TGFB2, LHFPL3, RET, INO80C, NOP9, MARF1, BGN, MIA2, ELOVL5, EHD4, ELF4, MIMS1, ANGPTL4, ODAD2, NDE1, TGIF2LX, TMEM248,
HDAC10, WFDC5, TOP1MT, UXT, PIK3AP1, ACHE, ATP1A2, CCDC157, SLC6A9, U2SURP, MAP3K19, RIN3, IGFBP3, CMTM7, WFDC1, URGCP, LRPAP1, CHRNB2, PRORP, BATF2, OPRM1, HLA-DQA1, APOE, CAPSL, SMPDL3A,
TKT, ZNF711, CUL7, GSTM2, TMEM252, CAPS2, KLHL5, POLR3E, OCEL1, TRARG1, FIMP1, CCDC78, CCDC6, LIMK2, ZC2HC1B, YIF1A, EIF3A, ASCL2, TXNDC5, TMEM150C, IFT52, MICOS10, AFM, SLC5A11, ENPP4,
FASTK, EN1, QDPR, NDUFAF2, CLK2, GINS3, CXCL10, GPR137, MARS1, CHST2, ENKUR, CHPT1, ECH1, EMC9, TMEM35A, ATP5PB, AIMP2, BPIFB4, DGKQ, MCOLN3, MED8, BORA, SLC5A3, NPR2, CDX2,
TM7SF3, PRELP, C4orf33, NSF, CA2, ZNF641, SEC61G, CFAP298, NIPSNAP1, TCF15, TCP11L1, GREM1, TMEM225, FARS2, PLCD1, MTUS1, CCNE2, SNORC, NDUFA7, SEPTIN4, CTLA4, CDC20, VDAC3, ELOF1, PATE2,
AMER1, GSDME, MTSS1, UBQLNL, SCPEP1, SERPINH1, NDUFAF8, GORASP2, SMS, ITIH5, DACH1, RASSF6, ZBTB20, NALCN, DNAAF9, STEAP4, MSS51, SLBP, ATP4A, IL21, ORMDL3, ASF1B, CLEC12A, AOX1, ATR,
RCC1L, MRNIP, PSMB11, CNTFR, AHCY, ELOC, FLT1, TCTA, ATOH1, INPP4B, TTLL4, KRT14, PLCB3, IVD, PACRGL, TSLP, BPI, LRP2, PLEKHH1, CD164, DYNC1I1, PPP1R27, ABCC9, FASTKD2, DOCK9,
ARMC6, DDX3Y, CBLC, IPO4, HCRTR2, CD300LF, EARS2, PHACTR2, SFN, AGPS, HSD17B2, SLCO3A1, GJC3, TSPAN33, LRCH1, FAM199X, HDAC1, KCTD14, LRMDA, DCT, RHOG, FAM53A, IFIT1B, LDHD, PID1,
GMPS, ACE, AKAP14, GPRIN2, ZNF502, CMTM5, PLEKHF2, RAF1, CFDP1, EXO5, NPC1, C20orf96, KCNK13, IZUMO1, S100G, APPBP2, F2R, PANX3, TMC4, TNFSF13, PIK3R4, DPM3, ADI1, MPND, KANK2,
MR1, ABCG8, CRABP1, DPY19L4, CLCN6, LGALS9B, DALRD3, MRPL45, WDR43, UMPS, GPSM3, CCL17, GLRX3, GPR171, CLPTM1, B3GALT5, SLC17A6, SH2D1B, PHC3, CYP2E1, DEGS1, VAC14, ATIC, LSM10, FAM124B,
GLS, GTF2I, MRPS5, ZCCHC4, EFL1, KARS1, DPM2, MAGEB18, TAP1, CIB4, SPOCK2, PDLIM2, ADPRH, CHD7, FKBP14, TCN2, P4HA2, CPN1, SLC8A3, AHR, ZAP70, POC1B, DDC, VCL, SSPOP,
SPACA1, NID1, ABCA12, OXLD1, MPDU1, KIAA0930, FA2H, EVI2B, SDHA, ILKAP, CD300LG, TRPC4AP, CASS4, LRP11, RAD1, CAPRIN1, FAM120B, ATP6V0E2, TIGD4, SNED1, DTX3, ABCA9, UBLCP1, FOXA2, ACOT12,
NELFE, GLP1R, NUCB1, RAD9B, DPYSL3, FOXD3, PIK3C2B, BCS1L, GOT1L1, MITF, EPB41L4A, EFCAB14, TMEM117, SLC4A2, AAMP, EEA1, GABPB2, SLC6A18, TMEM9, TUBB1, METTL26, HOXA2, GJA5, LYPD8, GLTPD2,
ATF3, USP39, CDHR5, KCNG2, CNTN2, UNC119, SOS2, TMEM171, SH3KBP1, SEZ6L2, CDHR3, COLEC10, PCYT1A, ENPP5
